# negative regulation of proteasomal protein catabolic process

Organism: Xenopus tropicalis
Source: Gene Ontology annotations
Aspect: biological process
Evidence codes: IBA biological aspect of ancestor

Any process that stops, prevents or reduces the frequency, rate or extent of proteasomal protein catabolic process.

Genes annotated directly (1):
- ophn1 (oligophrenin 1): involved in, IBA

Further genes annotated to more specific terms (7):
ubxn1, klhl40, n4bp1, fhit, styx, usp14, svip

Identifier: GO:1901799
Synonyms: down regulation of proteasomal protein catabolic process; down regulation of proteasome-mediated protein catabolic process; down regulation of proteasome-mediated protein catabolism; down-regulation of proteasomal protein catabolic process; down-regulation of proteasome-mediated protein catabolic process; down-regulation of proteasome-mediated protein catabolism
Parent terms: is a negative regulation of protein catabolic process; is a regulation of proteasomal protein catabolic process
Regulates: negatively regulates proteasomal protein catabolic process
Child terms with annotated genes: negative regulation of proteasomal ubiquitin-dependent protein catabolic process (5); negative regulation of ERAD pathway (2)
